# Highly expressed in Smooth muscle cell umbilical artery

Organism: Homo sapiens
Source: miEAA, Cellular miRNAome Highly expressed mature

microRNAs (8):
hsa-miR-27a-3p hsa-let-7f-5p hsa-miR-21-5p hsa-miR-143-3p hsa-miR-22-3p hsa-let-7a-5p hsa-miR-100-5p hsa-miR-127-3p
